microRNA set: ROBO1
Species: Homo sapiens
Database: miEAA, NPInter mature

microRNAs (115):
hsa-miR-103a-2-5p, hsa-miR-106a-3p, hsa-miR-106b-3p, hsa-miR-1202, hsa-miR-1233-3p, hsa-miR-1244, hsa-miR-125a-3p, hsa-miR-1273c, hsa-miR-128-3p, hsa-miR-1283, hsa-miR-1295a, hsa-miR-1305, hsa-miR-130a-3p, hsa-miR-130b-3p, hsa-miR-132-3p, hsa-miR-135b-3p, hsa-miR-140-3p, hsa-miR-142-3p, hsa-miR-144-3p, hsa-miR-148a-3p, hsa-miR-148b-3p, hsa-miR-150-3p, hsa-miR-152-3p, hsa-miR-153-3p, hsa-miR-154-3p,
hsa-miR-15a-3p, hsa-miR-17-3p, hsa-miR-1972, hsa-miR-2053, hsa-miR-208a-3p, hsa-miR-208b-3p, hsa-miR-20a-3p, hsa-miR-20b-3p, hsa-miR-2116-3p, hsa-miR-212-3p, hsa-miR-217-5p, hsa-miR-218-1-3p, hsa-miR-218-2-3p, hsa-miR-224-3p, hsa-miR-2278, hsa-miR-25-3p, hsa-miR-299-3p, hsa-miR-29b-1-5p, hsa-miR-29b-2-5p, hsa-miR-301a-3p, hsa-miR-301b-3p, hsa-miR-30a-3p, hsa-miR-30d-3p, hsa-miR-30e-3p, hsa-miR-3125,
hsa-miR-3136-5p, hsa-miR-3143, hsa-miR-3171, hsa-miR-3185, hsa-miR-32-3p, hsa-miR-323a-3p, hsa-miR-323b-3p, hsa-miR-330-3p, hsa-miR-335-3p, hsa-miR-33a-3p, hsa-miR-33b-3p, hsa-miR-376c-3p, hsa-miR-421, hsa-miR-424-3p, hsa-miR-4252, hsa-miR-4272, hsa-miR-4295, hsa-miR-4307, hsa-miR-4328, hsa-miR-448, hsa-miR-450b-3p, hsa-miR-454-3p, hsa-miR-455-3p, hsa-miR-499a-3p, hsa-miR-505-3p,
hsa-miR-513c-5p, hsa-miR-514b-3p, hsa-miR-517b-3p, hsa-miR-519a-3p, hsa-miR-519b-3p, hsa-miR-519c-3p, hsa-miR-519d-3p, hsa-miR-520d-3p, hsa-miR-522-3p, hsa-miR-524-3p, hsa-miR-526b-3p, hsa-miR-543, hsa-miR-548c-3p, hsa-miR-548d-3p, hsa-miR-548m, hsa-miR-548x-3p, hsa-miR-551b-3p, hsa-miR-552-3p, hsa-miR-561-3p, hsa-miR-569, hsa-miR-570-3p, hsa-miR-577, hsa-miR-583, hsa-miR-584-5p, hsa-miR-586,
hsa-miR-607, hsa-miR-624-3p, hsa-miR-629-3p, hsa-miR-633, hsa-miR-641, hsa-miR-655-3p, hsa-miR-7-1-3p, hsa-miR-7-2-3p, hsa-miR-802, hsa-miR-876-3p, hsa-miR-877-3p, hsa-miR-885-3p, hsa-miR-888-3p, hsa-miR-93-3p, hsa-miR-935
